Organism: Aspergillus nidulans FGSC A4
Source: Gene Ontology annotations
Aspect: cellular component
Evidence codes: IBA biological aspect of ancestor

Genes annotated directly (1):
- ANIA_03926 (WD40 repeat domain-containing protein): part of, IBA

GO term: NSL complex
A histone acetyltransferase complex that catalyzes the acetylation of a histone H4 lysine residues at several positions. In human, it contains the catalytic subunit MOF, NSL1/KIAA1267, NSL2/KANSL2, NSL3/KANSL3, MCRS1, PHF20, OGT1, WDR5 and HCF1.
Identifier: GO:0044545
Synonyms: non-specific lethal complex
Parent terms: is a H4 histone acetyltransferase complex
